Organism: Caenorhabditis elegans
Source: Alliance of Genome Resources disease annotations
Evidence codes: IEA electronic annotation

Associated genes (1):
- smgl-1 (Neuroblastoma-amplified sequence): implicated via orthology, IEA based on NBAS (Hsa)

Disease: acrofrontofacionasal dysostosis 3
An acrofrontofacionasal dysostosis that is characterized by multiple congenital anomalies and severely impaired psychomotor development and that has material basis in mutation in the NBAS gene on chromosome 2p24.
Identifier: DOID:0051104
Synonyms: AFFND3
Parent terms: is a acrofrontofacionasal dysostosis
